Organism: Danio rerio
Source: FishEnrichr library GO Cellular Component 2018
Set type: genes annotated to a Gene Ontology cellular component

Genes (34):
- arcn1a (archain 1a)
- arcn1b (archain 1b)
- chic2 (cysteine rich hydrophobic domain 2)
- ddhd2 (DDHD domain containing 2)
- emc3 (ER membrane protein complex subunit 3)
- ergic2 (ERGIC and golgi 2)
- ergic3 (ERGIC and golgi 3)
- ier3ip1 (immediate early response 3 interacting protein 1)
- igf2r (insulin like growth factor 2 receptor)
- klhl12 (kelch like family member 12)
- lman1 (lectin, mannose binding 1)
- lman2 (lectin, mannose binding 2)
- lman2lb (lectin, mannose binding 2 like b)
- pitpnm3 (PITPNM family member 3)
- rab8a (RAB8A, member RAS oncogene family)
- rab8b (RAB8B, member RAS oncogene family)
- sec23ip (SEC23 interacting protein)
- si:ch1073-392o20
- si:ch211-225b10
- si:ch211-255i20
- spg21 (SPG21 abhydrolase domain containing, maspardin)
- tex261 (testis expressed 261)
- tmed10 (transmembrane p24 trafficking protein 10)
- tmed1a (transmembrane p24 trafficking protein 1a)
- tmed1b (transmembrane p24 trafficking protein 1b)
- tmed2 (transmembrane p24 trafficking protein 2)
- tmed3 (transmembrane p24 trafficking protein 3)
- tmed4 (transmembrane p24 trafficking protein 4)
- tmed5 (transmembrane p24 trafficking protein 5)
- tmed6 (transmembrane p24 trafficking protein 6)
- tmed7 (transmembrane p24 trafficking protein 7)
- tmed9 (transmembrane p24 trafficking protein 9)
- yif1a (Yip1 interacting factor homolog A (S. cerevisiae))
- yif1b (Yip1 interacting factor homolog B (S. cerevisiae))

Gene list: Golgi-associated vesicle (GO:0005798)
